midbrain development
Homo sapiens, miEAA, miRPathDB GO Biological process mature

microRNAs (8):
hsa-let-7c-3p, hsa-miR-1-3p, hsa-miR-128-1-5p, hsa-miR-133b, hsa-miR-185-5p, hsa-miR-206, hsa-miR-29a-3p, hsa-miR-31-5p
